Organism: Homo sapiens
Source: Harmonizome dataset HMDB Metabolites of Enzymes
Set type: metabolite
Association: protein-metabolite associations by manual literature curation
Measurement: association by literature curation

Genes (34):
APOA1 APOA4 APOA5 APOB APOC3 APOE CD36 CEL CES1 CETP CPT1A CPT1B CPT2 DGAT1 DGAT2 LIPA LIPC LIPE LIPF LIPG LPL MGLL MOGAT1 MOGAT2 MOGAT3
MTTP P4HB PLB1 PNLIP PNLIPRP1 PNLIPRP2 PNPLA3 PNPLA4 SLC27A1

Gene set: TG(22:0/18:4(6Z,9Z,12Z,15Z)/20:3n6)
Link: http://www.hmdb.ca/metabolites/HMDB46869
